type 2 angiotensin receptor binding
Homo sapiens, Gene Ontology annotations

Binding to a type 2 angiotensin receptor.

Identifier: GO:0031703
Synonyms: AT2 receptor binding
Parent terms: is a angiotensin receptor binding
Aspect: molecular function
Evidence codes: IEA electronic annotation; IPI physical interaction

Genes annotated directly (2):
- AGT (angiotensinogen): enables, IPI with AGTR2 PMID:10406457
- ZBTB16 (zinc finger and BTB domain containing 16): enables, IEA
